# MAZ (MYC associated zinc finger protein)

Organism: Homo sapiens
Source: ChEA3 tissue library, innate immunity
Content: genes co-expressed with the factor in samples of this tissue

Co-expressed genes (300):
SAMD10 ELANE PRTN3 ANO7 PRRT4 U2AF2 LLNLR-304A6.2 MYC LRP3 MROH6 FBRSL1 SNAPC4 DDX11 BAHCC1 RNF44 KNOP1P4 BANF1 NBEAL1 AC009065.1 SRM RP11-1259L22.2 SF3A2 DEFA1 RP11-802O23.4 MPO
MS4A3 ISL2 SUMO2P14 PRR12 RP11-392E22.9 SLC25A10 CPSF1 KMT2D TERT RPS26P6 NFIC GS1-184P14.2 OLIG1 CDH24 SPDYE22P AZU1 EPX FOXP4 PABPN1 ATXN2L CTBP1 NUCB2 SETD1A MBD6 CEL
CTD-2369P2.12 KHSRP KRTAP4-16 NTNG2 DAZAP1 PHF12 CEBPE RP11-274B21.2 ANKRD18A HNRNPUL1 WASH7P RPS2 SMIM43 ADGB AC004057.1 WDR90 IRF2BP1 RP11-384K6.6 MEN1 TMEM201 GIGYF1 SCRIB RAC3 ERF CEBPZOS
IMPA2 ZNF865 DDX39B RP11-379K17.9 ARID1A ORM2 SOHLH2 POM121 NEIL3 POM121C RCC2 KMT5A PLPPR3 NPRL3 SNRPA C21orf58 RP1-85D24.3 PA2G4 RP11-259G18.2 TONSL RUSF1 TNRC18 GRK2 EIF2AK1 MAPK12
ZBTB7A MGRN1 SF3B4 METTL26 SPDYE5 PVRIG2P KMT2B TAF10 BRD4 CNOT3 GATAD2A SF1 CICP16 HDGF MAP2K7 MTATP6P1 RECQL4 RP3-405J10.2 FASN RP3-521E19.3 TRIR HCFC1 CIZ1 RP11-359P18.7 NCOR2
XRCC3 MDC1 U2SURP APEX1 PPP5C PRG2 RBMS2P1 ANKRD13D SRRM1 PRRC2A NME4 TBC1D10B SNRNP70 DGKZ IGLL1 DEFA9P PYGO2 SETD1B PITX1 PRKCSH STRN4 RPL37 FBXL19 RWDD4P2 SLC17A9
WIZ LARP1 UBE2G2 SH2B1 RPL23AP50 D2HGDH SAMD1 SLC43A1 KAT2A RBM26 FBL CGREF1 MT-CO2 AC083855.5 INO80E ARG1 SIGMAR1 P2RY2 RAB44 ILF3 MRPL4 RPL28 PMS2P3 JMJD8 UBALD1
FOSL1P1 RP11-684B2.5 FOXM1 ARHGDIA SRP72 PRR14 KRI1 ERCC2 LYL1 TRAF7 NOP14 TMC8 RPL27A RPS17 ZNF512B SRCAP AL589743.1 AHDC1 CIC E2F1 GARS1 PTX4 RP11-291L22.9 NPIPB11 TRIM28
TAF6 OR7E128P SLC29A2 PPP1R9B SLC2A4RG RP11-96J15.1 HNRNPA1P76 SERTAD4BP REXO4 GTF2IP12 GRK6 LRP5L PRSS57 CCNI CABIN1 PPAN-P2RY11 WDR62 AGAP7P NOC2L TCERG1 LENG8 RAD23A TAF4 CHAMP1 IGF2BP1
KLHL17 FOXK2 GSK3A MT-ND2 NPIPB5 RNF167 FBXO41 PBX2 FIBCD1 AL365181.1 MRPL3 HNRNPA1P68 CRTC1 CPSF7 RP11-759F5.1 CDT1 CTA-246H3.11 SETD6 MOSPD3 MCM8 SLC19A1 FAM193B H2AX P4HB AC021876.4
CHAF1A COPS7B MYBL2 TCOF1 TFAP2A PPP6R1 ORM1 PTMA QTGAL POLE RP11-206L10.2 SSBP4 CC2D1A PMS2P10 PPP1R35 RPL27 RNPS1 POLR2J3 SPDYE3 MPZ DUS1L HAUS5 PPRC1 CSNK1G2 LRP5
MED24 CAPN15 OR7E94P CTB-63M22.1 CHERP MT-ND1 NPIPB3 MTND4P32 ADM5 STAG3L3 EP400 RAB40C NME1 RANBP1 BAG6 RREB1 CEP85 RP11-466H18.1 POLD2 CYP4F33P UBAP2 NCF4 USP36 MTCO1P28 SUGP2
